# GW694234A

Organism: Homo sapiens
Source: Probes & Drugs

Targets (10):
- COX5A (cytochrome c oxidase subunit 5A): inhibitor; biochemical pActivity 6.33
- KDR (kinase insert domain receptor): biochemical pActivity 8.96
- DDR2 (discoidin domain receptor tyrosine kinase 2): inhibitor; biochemical pActivity 6.06
- PDXK (pyridoxal kinase): inhibitor; biochemical pActivity 6.06
- MAP3K20 (mitogen-activated protein kinase kinase kinase 20): inhibitor; biochemical pActivity 5.69
- TEK (TEK receptor tyrosine kinase): biochemical pActivity 7.89; cellular pActivity 8.1
- FLT3 (fms related receptor tyrosine kinase 3): inhibitor; biochemical pActivity 6.11
- NNT (nicotinamide nucleotide transhydrogenase): inhibitor; biochemical pActivity 6.07
- RET (ret proto-oncogene): inhibitor; biochemical pActivity 6.18
- DDR1 (discoidin domain receptor tyrosine kinase 1): inhibitor; biochemical pActivity 6.66
